Organism: Homo sapiens
Source: DSigDB
Evidence: ChEMBL activity

Targets (2):
- MTOR (mechanistic target of rapamycin kinase): Potency 13091.8 nM
- CYP2D6 (cytochrome P450 family 2 subfamily D member 6 (gene/pseudogene)): AC50 501.19 nM; Potency 501.2 nM

Compound: Trifluperidol
